Organism: Mus musculus
Source: MSigDB 2026.2.Mm, Mammalian Phenotype Ontology

Members (124):
- Mpg (N-methylpurine-DNA glycosylase)
- Plin3 (perilipin 3)
- Acads (acyl-Coenzyme A dehydrogenase, short chain)
- Plpp6 (phospholipid phosphatase 6)
- Hadh (hydroxyacyl-Coenzyme A dehydrogenase)
- Akr1b8 (aldo-keto reductase family 1, member B8)
- Mocos (molybdenum cofactor sulfurase)
- Ptpn11 (protein tyrosine phosphatase, non-receptor type 11)
- C2cd5 (C2 calcium-dependent domain containing 5)
- Oma1 (OMA1 zinc metallopeptidase)
- Pank1 (pantothenate kinase 1)
- Mlxip (MLX interacting protein)
- Pm20d1 (peptidase M20 domain containing 1)
- Hsd17b13 (hydroxysteroid (17-beta) dehydrogenase 13)
- Cyth3 (cytohesin 3)
- Atp10a (ATPase, class V, type 10A)
- Alkbh7 (alkB homolog 7)
- Selenov (selenoprotein V)
- Cyp4f18 (cytochrome P450, family 4, subfamily f, polypeptide 18)
- Zfp750 (zinc finger protein 750)
- Ppara (peroxisome proliferator activated receptor alpha)
- Abhd6 (abhydrolase domain containing 6)
- Cidec (cell death-inducing DFFA-like effector c)
- Sox17 (SRY (sex determining region Y)-box 17)
- Scd4 (stearoyl-coenzyme A desaturase 4)
- Nr1h3 (nuclear receptor subfamily 1, group H, member 3)
- Ceacam2 (CEA cell adhesion molecule 2)
- Angptl8 (angiopoietin-like 8)
- Ccdc80 (coiled-coil domain containing 80)
- Fabp4 (fatty acid binding protein 4, adipocyte)
- Adipoq (adiponectin, C1Q and collagen domain containing)
- Irs1 (insulin receptor substrate 1)
- Abhd5 (abhydrolase domain containing 5)
- Plaat1 (phospholipase A and acyltransferase 1)
- Tbc1d1 (TBC1 domain family, member 1)
- Acot11 (acyl-CoA thioesterase 11)
- Angptl4 (angiopoietin-like 4)
- Adck2 (aarF domain containing kinase 2)
- Gpr61 (G protein-coupled receptor 61)
- Ilrun (inflammation and lipid regulator with UBA-like and NBR1-like domains)
- Aldh1l2 (aldehyde dehydrogenase 1 family, member L2)
- Ndufa1 (NADH:ubiquinone oxidoreductase subunit A1)
- Ecscr (endothelial cell surface expressed chemotaxis and apoptosis regulator)
- Plaat3 (phospholipase A and acyltransferase 3)
- Fndc5 (fibronectin type III domain containing 5)
- Bscl2 (BSCL2 lipid droplet biogenesis associated, seipin)
- Tecr (trans-2,3-enoyl-CoA reductase)
- Ccdc92 (coiled-coil domain containing 92)
- Cyp4v3 (cytochrome P450, family 4, subfamily v, polypeptide 3)
- Cebpb (CCAAT/enhancer binding protein beta)
- Sik2 (salt inducible kinase 2)
- Fam13a (family with sequence similarity 13, member A)
- C1qtnf12 (C1q and tumor necrosis factor related 12)
- Acot12 (acyl-CoA thioesterase 12)
- Elovl6 (ELOVL fatty acid elongase 6)
- Pon3 (paraoxonase 3)
- Akt1 (Akt serine/threonine kinase 1)
- Apol6 (apolipoprotein L 6)
- Fgf21 (fibroblast growth factor 21)
- Slc52a3 (solute carrier protein family 52, member 3)
- Rps9 (ribosomal protein S9)
- Hacl1 (2-hydroxyacyl-CoA lyase 1)
- Enho (energy homeostasis associated)
- Mir22 (microRNA 22)
- Ctf1 (cardiotrophin 1)
- Lclat1 (lysocardiolipin acyltransferase 1)
- Cidea (cell death-inducing DNA fragmentation factor, alpha subunit-like effector A)
- Rasgrf1 (RAS protein-specific guanine nucleotide-releasing factor 1)
- Cyp2b10 (cytochrome P450, family 2, subfamily b, polypeptide 10)
- Iigp1c (interferon inducible GTPase 1C)
- Nadk2 (NAD kinase 2, mitochondrial)
- Prdx3 (peroxiredoxin 3)
- Abhd15 (abhydrolase domain containing 15)
- Hadha (hydroxyacyl-CoA dehydrogenase trifunctional multienzyme complex subunit alpha)
- Acsl6 (acyl-CoA synthetase long-chain family member 6)
- Etfbkmt (electron transfer flavoprotein beta subunit lysine methyltransferase)
- Cox14 (cytochrome c oxidase assembly protein 14)
- Aldh3a2 (aldehyde dehydrogenase family 3, subfamily A2)
- Gm16364 (predicted gene 16364)
- Sugct (succinyl-CoA glutarate-CoA transferase)
- Sertad2 (SERTA domain containing 2)
- Hcar1 (hydrocarboxylic acid receptor 1)
- Rgs16 (regulator of G-protein signaling 16)
- Pnpla2 (patatin-like phospholipase domain containing 2)
- Thra (thyroid hormone receptor alpha)
- Plin5 (perilipin 5)
- Nlrp3 (NLR family, pyrin domain containing 3)
- Sar1b (secretion associated Ras related GTPase 1B)
- Mtln (mitoregulin)
- Eprs1 (glutamyl-prolyl-tRNA synthetase 1)
- Col18a1 (collagen, type XVIII, alpha 1)
- Gt(ROSA)26Sor (gene trap ROSA 26, Philippe Soriano)
- Aig1 (androgen-induced 1)
- Nr1i3 (nuclear receptor subfamily 1, group I, member 3)
- Gyg1 (glycogenin 1)
- Plin1 (perilipin 1)
- Mgll (monoglyceride lipase)
- Scd1 (stearoyl-Coenzyme A desaturase 1)
- Dguok (deoxyguanosine kinase)
- Mfsd2a (MFSD2 lysolipid transporter A, lysophospholipid)
- Arv1 (ARV1 homolog, fatty acid homeostasis modulator)
- Tmem68 (transmembrane protein 68)
- Adtrp (androgen dependent TFPI regulating protein)
- Lgals12 (lectin, galactose binding, soluble 12)
- Phkb (phosphorylase kinase beta)
- C5ar2 (complement component 5a receptor 2)
- Cers6 (ceramide synthase 6)
- Lpcat2 (lysophosphatidylcholine acyltransferase 2)
- Cav1 (caveolin 1, caveolae protein)
- Fmo5 (flavin containing monooxygenase 5)
- Mfrp (membrane frizzled-related protein)
- Scarb1 (scavenger receptor class B, member 1)
- Azgp1 (alpha-2-glycoprotein 1, zinc)
- Npc1 (NPC intracellular cholesterol transporter 1)
- C1qtnf2 (C1q and tumor necrosis factor related protein 2)
- Lpcat3 (lysophosphatidylcholine acyltransferase 3)
- Hacd2 (3-hydroxyacyl-CoA dehydratase 2)
- Edn2 (endothelin 2)
- Acacb (acetyl-Coenzyme A carboxylase beta)
- Nr1h2 (nuclear receptor subfamily 1, group H, member 2)
- Pde3b (phosphodiesterase 3B, cGMP-inhibited)
- Apoa1 (apolipoprotein A-I)
- Lipe (lipase E, hormone sensitive type)
- G0s2 (G0/G1 switch gene 2)

Gene set: MP_ABNORMAL_LIPID_METABOLISM
any anomaly in the chemical reactions and pathways involving a lipid, including metabolic, catabolic and biosynthetic processes
Exact source: MP:0013245
